Organism: Homo sapiens
Source: ChEA3 tissue library, all tissues
Content: genes co-expressed with the factor in samples of this tissue

Co-expressed genes (300):
RP11-420B22.2, RPS2P41, RP11-696L21.2, STK32A, SETP3, LETM1P2, TICAM2, RP4-635A23.4, HNRNPA3P9, RP4-633I8.3, RPL23AP23, AHCYP2, ZNF492, ADAMTS3, XBP1P1, GPR83, CTBP2P8, SPATA46, BNIP3P26, CTA-313A17.2, HOXA13, SETP9, ELMOD2, MORF4L1P5, CMTR2,
SEMA3A, RP11-690I21.3, HMGB3P22, SRSF6, ZNF12, RPL30P13, CARF, N4BP2, RP4-612C19.1, LARP4P, RP11-694I15.7, RP11-573M3.3, TAS2R31, MRPS21P8, PDZRN4, CNOT1, CYCSP10, RP11-325E5.4, ZNF260, RP11-511H9.3, IGKJ3, IGKV1-39, SP3, CTD-2195M15.1, KNTC1,
AC104304.4, INTS2, CYP2R1, LYPD6B, FAN1, TAS2R18P, AC004076.9, ZFP69, ZNF16, RP11-476B13.2, OR7A19P, PIH1D2, IFNA1, WI2-89927D4.1, IGHV3-30, CKAP2, MTND5P2, MIX23P5, CADPS2, ZNF252P, COQ10BP2, RP11-1166P10.6, MED28P8, MRPS31P5, CDH6,
BCAT1, RP11-57B24.1, SERAC1, GPC6, EGLN3P1, NTF3, VEZT, EIF2S3, RPL21P54, CBX3P3, MTCO2P27, FNDC8, CFAP141, EEF1DP2, KRT12, HROB, ASB14, IGHV3-33, CRP, VN1R1, SNX24, RP11-139K1.2, RP11-115A14.1, HMBOX1, HEATR6,
RP11-684B2.3, PROKR2, DKC1, RP11-574K11.27, RP1-228P16.7, TEX56P, TRAPPC10, FAUP2, DNAJC24, KRT8P10, OR2D3, ZNF616, UBE3A, MTND5P9, RP3-509L4.3, SNX30, MTND6P18, RP11-295P22.2, FYTTD1, EDA2R, ZNF887P, ALX1, STXBP3, MELK, ZNF407,
OGFOD1, ZBTB43, SUMO2P14, SNX7, ZNF224, ZNF596, THUMPD3, UBE3C, CCDC188, ZNF484, FNDC3A, TBC1D26, RP11-708L7.7, DAP3, SUGT1, POM121L1P, GTF2IRD1, FCF1P7, ZNF623, PRC1, LTV1, TSPAN19, RBM39, PEX1, CEP128,
NRCAM, WDR26, RAD51D, RP11-339B21.8, BAG4, MPL, CDK17, RNF138P1, RP11-11M20.2, ZNF28, WDR3, GTF2B, CLTC, FBXO38, CCNT1, METAP1D, SPATS2, DNAJB12, ADNP, REEP3, TAS2R42, ATMIN, DNAJC10, RP11-727A23.1, BORA,
DUSP7, RP11-793H13.12, GRAPL, RP11-163E9.1, IQGAP3, SLC71A1, RCOR1, IGKV1OR2-108, C19orf18, FDPSP3, FBXO5, SMC3, RP11-851M3.1, AC023271.1, FBXO21, PGAP2, CSE1L, RPS26P21, RP11-307I14.2, RP11-532F6.2, WAC, AC067940.1, BRCA1, POGLUT2P1, ARCN1,
RPL35P6, NHS, DPY19L1P2, TSACC, TMEM39A, NPM1P41, SIX4, POLR3E, RPN2, ASAP2, NIF3L1, RP11-540B6.2, EIF4B, XXCOS-LUCA11.5, MIER1, GPR180, CLINT1, CNOT9, KLHDC8A, EHBP1, ARFGEF2, CACUL1, PCDHB18P, CRABP1, SDCBPP2,
DHX9, SLC35G2, CDC73, PIGU, ZNF33B, SEC31A, EIF3H, AC009362.2, AC009237.8, TOM1L1, RP11-109N23.6, FAM13B, RAD17P2, EFCAB14P1, CHORDC2P, UBTD2, SENP1, TCTN2, PFN1P2, SON, ORC3, CSDE1, NCOA3, MGA, ZNF543,
RP11-26J3.4, ST13, USP32, RANBP9, VPS26BP1, MBIP, TPM3P9, ZC3H11A, ANO5, ZSCAN26, ZNF726, WAPL, ANKHD1-EIF4EBP3, B3GALNT1, ENPP5, HERC2P2, USP34, PAXBP1, NRBF2, MMS22L, GPX2, NCKAP1, RP11-382B18.5, RP5-862P8.2, ATXN7L3B,
ZNF92, KNSTRN, PPP4R3A, CPLX4, SLC25A36, TBCD, EIF4E2P2, TPR, CAND1, ADCYAP1, ZNF334, SUMO2P19, DDIT3, RPS12P20, MKLN1, TMTC3, CREB3L2, MRPS21P7, ERCC8, ITCH, ZNF826P, KRT18P65, NUSAP1, RP11-57K17.1, ARB2A

Transcription factor: ZNF572 (zinc finger protein 572)
